COLGALT2 (Homo sapiens): relations recorded in MSigDB transcription factor motif sets

COLGALT2 has its expression controlled by DBP; FOXA1; RREB1.